SUPT16H (Homo sapiens): relations recorded in MSigDB transcription factor motif sets

SUPT16H has its expression controlled by AHR; AR; CBFA2T2; CBFA2T3; CDC5L; CEBPA; DDIT3; ELF1; ELK1; FOXN1; GABPA; GABPB2; GATA1; HNF1A; HNF4A; MAF; MAX; MAZ; MYC; MYOD1; NF1; NFE2L1; NR1H4; PAX3; PAX4.
SUPT16H has its expression controlled by PAX8; PBX1; PITX2; POU3F2; PPARA; REPIN1; RREB1; RUNX1; RUNX2; SP1; SREBF1; UBP1; ZIC1.